Organism: Bos taurus
Source: Gene Ontology annotations
Aspect: cellular component
Evidence codes: IEA electronic annotation

Genes annotated directly (1):
- CCNA1: part of, IEA

GO term: cyclin A1-CDK2 complex
A protein complex consisting of cyclin A1 and cyclin-dependent kinase 2 (CDK2). Cyclins are characterized by periodicity in protein abundance throughout the cell cycle. Cyclin-dependent kinases represent a family of serine/threonine protein kinases that become active upon binding to a cyclin regulatory partner.
Identifier: GO:0097123
Parent terms: is a cyclin-dependent protein kinase holoenzyme complex
